Gene set: MP_ABNORMAL_ENDOCHONDRAL_BONE_OSSIFICATION
Species: Mus musculus
Database: MSigDB 2026.2.Mm, Mammalian Phenotype Ontology
Description: anomaly in the process of the formation of bone by the replacement of cartilage tissue with mineralized bone
Exact source: MP:0008272

Members (109):
Gli3, Fosl2, Pkd1, Tbx15, Foxc1, Thra, Phf14, Bmp6, Cdkn1c, Papss2, Npr3, Trps1, Scube2, Sfrp2, Clec11a, Hs2st1, Asah1, Ccn2, Dppa4, Myf5, Hoxa4, Hoxd13, Nipbl, Gdf5, Slc26a2,
Memo1, Lasp1, Arid5b, Src, Chuk, Pfas, Sp3, Igf1, Fgf18, Six1, Intu, Mecom, Twsg1, Alkbh1, Xylt1, Gpc3, Cbs, Csgalnact1, Asap1, Rnf2, Mks1, Hspg2, Dchs1, Ghr, Fgfr3,
Pcgf2, Tcf15, Zfhx4, Cant1, Sox5, Gsk3b, Nppc, Prickle1, Tnni2, Sp7, Fgfrl1, Csf1r, Hdac4, Pax8, Pkdcc, Pthlh, Ror2, Tshr, Sox11, Nfix, Fat4, Smpd3, Prkar1a, Hells, Runx2,
En1, Zeb1, Mmp14, Tmem119, Thrb, Col2a1, Myf6, Tcof1, Pds5b, Col10a1, Nsd2, Vangl2, Sh3pxd2b, Amer1, Col11a1, Acp5, Inpp5e, Wdr19, Twist1, Fgfr2, Flnb, Ptgs2, Mllt3, Gja1, Ihh,
Myog, Mef2c, Npr2, Nsdhl, Kdm6b, Ccn3, Suco, Pds5a, Cilk1
